Organism: Homo sapiens
Source: Enrichr library Rummagene signatures
Set type: gene sets mined from supplementary tables of open-access papers
Resource: https://rummagene.com/

Labelled down (14):
- BBS4 (Bardet-Biedl syndrome 4)
- BPNT1 (3'(2'), 5'-bisphosphate nucleotidase 1)
- CHMP5 (charged multivesicular body protein 5)
- CRELD1 (CRELD disulfide isomerase 1)
- EYA2 (EYA transcriptional coactivator and phosphatase 2)
- FXYD5 (FXYD domain containing ion transport regulator 5)
- HP (haptoglobin)
- HPR (haptoglobin-related protein)
- ID4 (inhibitor of DNA binding 4)
- NRCAM (neuronal cell adhesion molecule)
- PMP22 (peripheral myelin protein 22)
- PPA2 (inorganic pyrophosphatase 2)
- SDC3 (syndecan 3)
- TANK (TRAF family member associated NFKB activator)

Gene list: PMC9538974-JCB 202111137 TableS3.xlsx-AD16 EX527 Down Genes GO BP-Unnamed 108
Study: PMC9538974
